Gene list: ZNF600 human tf ARCHS4 coexpression
Species: Homo sapiens
Database: Enrichr library ARCHS4 TFs Coexp
Set type: genes whose expression correlates most with the named gene across public RNA-seq samples
Resource: http://amp.pharm.mssm.edu/archs4

Genes (299):
FAS, GS1-124K5.12, PTPN7, RP11-305M3.2, RHEX, B2M, CPHL1P, UBASH3A, CIBAR1P2, MRAP, SP140L, PGGT1B, NUP85, CCL5, HERC6, CEP78, GUSBP3, FAM217A, RP11-809N15.3, CTA-268H5.9, CREB1, CCDC12, CTD-2547L16.3, PEX3, PNPT1,
RP5-988G15.1, CTC-463N11.1, AC105339.1, RAMACL, GS1-124K5.2, GOLGA7, ZNF813, RP11-399D15.1, BTF3P12, PRF1, QTMAN, AC011290.5, RP11-395C3.1, AC008592.3, TESK1, TBX21, EEF1A1P28, RP11-341N2.5, RPL3P2, PHF11, RP11-778D9.4, HMGN2P9, SERGEF, CTD-2521M24.4, GRM6,
IL2RG, UBE2F-SCLY, LAMB4, ZBTB2, CCT6A2P, AC026248.1, NINJ2, RP13-130D24.1, RP11-30P6.1, SLC7A13, RPL35AP32, PSME2, RPL35P9, QPCTL, PSMD9, RP11-428G5.7, TMEM270, EEF1A1P1, WASHC3, TRAV26-2, SPDYE4, HSPA8P4, PTCD1, AIMP1, RP11-626A5.2,
CTC-260F20.3, RAD52, ATF1P1, RP11-671E7.1, CTC-281F24.3, LRRC74BNL, RP11-693N9.2, CNBD2, C14orf119, PLA2G4D, DAP3P1, ADGRD2, ZNF611, TRGV7, PARP11, ERHP1, IL27RA, PSMD4P1, SSPOP, RNF125, ZNF101, RPL21P131, RP11-124L9.1, RP11-40H20.5, GNL3LP1,
RAB27A, MORC3, RP11-274E7.2, ACTR3C, AC093106.4, AC110615.1, H2AZP4, GSTK1, ZNF808, RC3H2, CSTF2, ITGAE, AC010412.1, MEMO1P1, ING3, TPRA1, ZNF578, BST2, TRAV27, RP11-266L9.1, NME6, DNAJC15, CASP4, CTD-2063L20.1, EEF1A1P15,
IKZF2, RP11-462B18.1, TIGIT, CARINH, APOBEC3D, RPL7P33, SLFN12L, WWP1P1, SLC25A19, TMEM105, USP47, HSCB, EEF1A1P4, ITK, AC022405.1, RP11-680L20.1, TMEM213, RP11-439L8.2, RASGRP1, TRDC, AP4S1, RPS3AP43, PTCD3, HLA-K, HMGN2P11,
BATF, ADAM3A, RP11-64D22.1, TEX35, HLA-J, PDCD6IPP1, RP11-397E7.4, ANGPT4, KLRC2, APOBEC3G, TESPA1, CMC1, PYHIN1, ZNF566, HADHB, ARHGAP15, WARS2, RP11-34E5.4, UNC119, DNM1P46, PRR13, RPL31P41, KLRG1, EMBP1, C1orf167,
AP3M2, RP11-346C16.4, PSMB8, KLRB1, WDR83, WWP1, CARD6, H3-5, PRDM1, RPS3AP5, CD1C, RP11-950K24.2, NCKAP1L, INGX, AL138706.1, AC005086.1, TRGV1, CTD-2014N11.1, ZCCHC8, MSANTD1, RP11-757H14.2, PSMD12P1, HCLS1, CCL4, VENTX,
ZNF716, CCDC88C, RP11-111F16.2, RP11-762I7.5, ZC3H12D, LY6G5C, VAMP8, TRGC2, RP11-234A1.1, AL590235.1, AC156455.2, ARHGDIB, TNFRSF9, RP11-241J12.3, TRAC, RP3-468K18.5, BCL2L14, TRAJ47, TRAV35, BOLL, GPR171, SUMO1P3, KLRC3, RP11-1348G14.1, DNAJC8P1,
SPIC, RP11-169L17.3, RP11-781E19.1, ZNF614, NIT2, ARAP2, ARHGAP31, PSEN1, ECD, ZNF90, LCTL, BMS1P2, CYP3A43, PTPRC, CTD-2060C23.1, TPM3P9, PRSS40A, TNFAIP8, MTCO1P18, NUP160, RP11-402J7.2, TMPRSS11BNL, PNPT1P1, DTHD1, XKR9,
ARSG, DMBT1L1, RP11-453N18.1, GZMB, CYSLTR2, SYTL3, SHISAL2A, CATIP, RP3-395C13.1, TSGA13, PRKCH, RP11-48B14.1, HNRNPCP8, TRBV7-3, NUTF2P7, CTD-2620I22.2, RPL21P112, HSPA8P8, CWC27, AC009060.1, SOCS5P4, DAMA-236L13.20, TRAPPC8, SP100, ESCO1,
EFCAB5, ORMDL2, CRPPA, USP9Y, DMC1, RP11-277P12.6, TPTE2P2, HNRNPCP7, CHRNB3, FRMD4B, TPI1P2, CDC26, TRBC2, URGCP-MRPS24, RAB29, RPL5P7, RP11-301G21.1, TRBV7-9, RP11-339B9.1, MYCBPAP, SAMSN1, MYL12BP3, C1QTNF4, PRPF38A
